Organism: Mus musculus
Source: Gene Ontology annotations
Aspect: biological process
Evidence codes: ISO sequence orthology

Genes annotated directly (2):
- Clcn2: involved in, ISO
- Ptafr (platelet-activating factor receptor): involved in, ISO

GO term: positive regulation of voltage-gated chloride channel activity
Any process that activates or increases the frequency, rate or extent of voltage-gated chloride channel activity.
Identifier: GO:1902943
Synonyms: positive regulation of voltage gated chloride channel activity; positive regulation of voltage-dependent chloride channel activity; up regulation of voltage gated chloride channel activity; up regulation of voltage-dependent chloride channel activity; up regulation of voltage-gated chloride channel activity; up-regulation of voltage gated chloride channel activity
Parent terms: is a positive regulation of anion channel activity
